Organism: Candida tropicalis MYA-3404
Source: Gene Ontology annotations
Aspect: molecular function
Evidence codes: IEA electronic annotation

Genes annotated directly (1):
- TRP5: enables, IEA

GO term: tryptophan synthase activity
Catalysis of the reaction: L-serine + (1S,2R)-1-C-(indol-3-yl)glycerol 3-phosphate = L-tryptophan + glyceraldehyde 3-phosphate + H2O.
Identifier: GO:0004834
Parent terms: is a hydro-lyase activity
